GO term: corticosterone binding
Species: Candida albicans SC5314
Database: Gene Ontology annotations
Description: Binding to corticosterone.
Identifier: GO:1903875
Parent terms: is a alcohol binding; is a steroid hormone binding
Aspect: molecular function
Evidence codes: IDA direct assay

Genes annotated directly (1):
- CDR1 (ATP-binding cassette multidrug transporter): enables, IDA PMID:28559186
